Organism: Homo sapiens
Source: miEAA, miRPathDB GO Biological process mature

microRNAs (1):
- hsa-miR-139-5p

microRNA set: spermatid nucleus differentiation
